Organism: Mus musculus
Source: CellMarker 2.0
Tissue: Annulus fibrosus
Condition: normal

Marker genes (5):
- Cd69 (CD69 antigen): experiment (PMID 35386822)
- Eng (endoglin): reported as CD105; experiment (PMID 35386822)
- Gata2 (GATA binding protein 2): experiment (PMID 35386822)
- Thy1 (thymus cell antigen 1, theta): reported as CD90; experiment (PMID 35386822)
- Tnfaip3 (tumor necrosis factor, alpha-induced protein 3): experiment (PMID 35386822)

Cell type: Stem cell, Annulus fibrosus
Cell Ontology: CL:0000034
Papers: Decoding the annulus fibrosus cell atlas by scRNA-seq to develop an inducible composite hydrogel: A novel strategy for disc reconstruction. Bioactive materials 2022 (PMID 35386822)
